Organism: Homo sapiens
Source: miEAA, miRTarBase mature

microRNAs (4):
- hsa-miR-1180-5p
- hsa-miR-3667-5p
- hsa-miR-4750-3p
- hsa-miR-7114-3p

microRNA set: NFATC4
